Compounds and their targets, DGIdb
Organism: Homo sapiens

Beta-naphthylacetic acids derivative 1: AKR1C3 (TTD)
Indomethacin analog 1: AKR1C3 (TTD)
N-(benzimidazole/indole) benzoic acid derivative 1: AKR1C3 (TTD)
N-(naphthylamino)-benzoate derivative 1: AKR1C3 (TTD)
N-(phenylamino)-benzoate derivative 1: AKR1C3 (TTD)
17BETA-HYDROXYSTEROID DEHYDROGENASE TYPE 5 INHIBITOR ASP9521: AKR1C3 (TTD)
Indomethacin analog 2: AKR1C3 (TTD)
Indomethacin analog 3: AKR1C3 (TTD)
N-(benzimidazolylcarbonyl)-piperidine derivative 1: AKR1C3 (TTD)
N-(pyridinepyrroylylcarbonyl)-piperidine derivative 1: AKR1C3 (TTD)
KV-37: AKR1C3 (inhibitor; GuideToPharmacology)
COMPOUND 1 [LOLLI ET AL., 2019]: AKR1C3 (inhibitor; GuideToPharmacology)
6,6'-DISELANEDIYLBIS(N-PHENYLHEXANAMIDE): AKT1 (DTC)
5-METHOXYCANTHINONE: AKT1 (DTC)
CANTHIN-6-ONE: AKT1 (DTC)
NP-506: AKT1 (DTC)
GIGANTOL: AKT1 (DTC)
EUPALININ A: AKT1 (DTC)
Trametinib + 2141795: AKT1 (TTD)
Triciribine prodrug: AKT1 (TTD)
PTX-200: AKT1 (TTD)
ARCHEXIN: AKT1 (TTD, TdgClinicalTrial); AKT3 (TdgClinicalTrial); AKT2 (TdgClinicalTrial)
BAY-1125976: AKT1 (inhibitor; ChEMBL); AKT2 (inhibitor; ChEMBL)
TRICIRIBINE PHOSPHATE: AKT1 (inhibitor; ChEMBL); AKT2 (inhibitor; ChEMBL); AKT3 (inhibitor; ChEMBL, TTD)
SR-13668: AKT1 (inhibitor; ChEMBL); GSK3B (DTC); AKT3 (TTD)
PIFUSERTIB: AKT1 (inhibitor; GuideToPharmacology); AKT3 (inhibitor; GuideToPharmacology); AKT2 (inhibitor; GuideToPharmacology)
MK-2201: AKT2 (inhibitor; ChEMBL); AKT1 (inhibitor; ChEMBL); AKT3 (inhibitor; ChEMBL)
AFURESERTIB HYDROCHLORIDE: AKT2 (inhibitor; ClearityFoundationClinicalTrial); AKT3 (inhibitor; ClearityFoundationClinicalTrial); AKT1 (inhibitor; ClearityFoundationClinicalTrial)
HU7691: AKT2 (inhibitor; GuideToPharmacology); AKT1 (inhibitor; GuideToPharmacology)
MS15: AKT2 (inhibitor; GuideToPharmacology); AKT1 (inhibitor; GuideToPharmacology); AKT3 (inhibitor; GuideToPharmacology)
PHT-427: AKT2 (inhibitor; GuideToPharmacology); PDPK1 (inhibitor; GuideToPharmacology)
PAN-AKT KINASE INHIBITOR GSK690693: AKT3 (CIViC)
LYS-6KAKT1: AKT3 (TTD); RPS6KB1 (TTD)
NTQ1062: AKT3 (inhibitor; GuideToPharmacology); AKT2 (inhibitor; GuideToPharmacology); AKT1 (inhibitor; GuideToPharmacology)
Aminolevulinic acid hci: ALAD (TTD)
PORPHOBILINOGEN: ALAD (TTD)
[19F]-HALOPERIDOL: ALB (DTC)
N-TRIFLUOROACETYLHOMOCYSTEINE THIOLACTONE: ALB (DTC)
COCHINCHINENIN C: ALB (DTC)
BISMUTH: ALB (TTD)
